positive regulation of cell-cell adhesion mediated by cadherin
Rattus norvegicus, Gene Ontology annotations

Any process that activates or increases the frequency, rate or extent of cell-cell adhesion mediated by cadherin.

Identifier: GO:2000049
Parent terms: is a positive regulation of cell-cell adhesion; is a regulation of cell-cell adhesion mediated by cadherin
Regulates: positively regulates cell-cell adhesion mediated by cadherin
Aspect: biological process
Evidence codes: IBA biological aspect of ancestor; IEA electronic annotation; IMP mutant phenotype; ISO sequence orthology

Genes annotated directly (5):
- Cttn (cortactin): involved in, IMP PMID:15383621
- Dennd6a (DENN domain containing 6A): involved in, IBA; IEA; ISO
- Ptpru (protein tyrosine phosphatase, receptor type, U): involved in, IEA; ISO
- Wnt3a (Wnt family member 3A): acts upstream of or within, ISO
- Wnt5a (Wnt family member 5A): acts upstream of or within, ISO

Genes annotated directly: involved in, ISO (4):
Tjp1, Adam19, Smad7, Afdn
